# adenosquamous lung carcinoma

Organism: Xenopus laevis
Source: Alliance of Genome Resources disease annotations
Evidence codes: IEA electronic annotation

An adenosquamous carcinoma located in lung that derives from lung tissue composed of at least 10% by volume each of squamous cell carcinoma (SqCC) and adenocarcinoma (AdC) cells.

Associated genes (2):
- erbb2.S (erb-b2 receptor tyrosine kinase 2 S homeolog): implicated via orthology, IEA based on ERBB2 (Hsa)
- erbb2.L (erb-b2 receptor tyrosine kinase 2 L homeolog): implicated via orthology, IEA based on ERBB2 (Hsa)

Identifier: DOID:4829
Parent terms: is a lung cancer; is a adenosquamous carcinoma
